Organism: Homo sapiens
Source: Enrichr library Jensen DISEASES
Set type: genes associated with a disease
Resource: http://diseases.jensenlab.org/

Genes (14):
- CD79A (CD79a molecule)
- CXCL8 (C-X-C motif chemokine ligand 8)
- DEFB134 (defensin beta 134)
- ICMT (isoprenylcysteine carboxyl methyltransferase)
- IL1B (interleukin 1 beta)
- IL6 (interleukin 6)
- KLK3 (kallikrein related peptidase 3)
- MSMB (microseminoprotein beta)
- PCA3 (prostate cancer associated 3)
- SP6 (Sp6 transcription factor)
- SP9 (Sp9 transcription factor)
- TLX2 (T cell leukemia homeobox 2)
- TNF (tumor necrosis factor)
- ZNRF4 (zinc and ring finger 4)

Set: Prostatitis
